Compound: PD182427
Species: Homo sapiens
Database: Probes & Drugs

Targets (16):
- GABRA1 (gamma-aminobutyric acid type A receptor subunit alpha1): biochemical pActivity 5.44
- GABRA2 (gamma-aminobutyric acid type A receptor subunit alpha2): biochemical pActivity 5.89
- GABRA3 (gamma-aminobutyric acid type A receptor subunit alpha3): biochemical pActivity 5.89
- GABRA4 (gamma-aminobutyric acid type A receptor subunit alpha4): biochemical pActivity 5.89
- GABRA5 (gamma-aminobutyric acid type A receptor subunit alpha5): biochemical pActivity 5.73
- GABRA6 (gamma-aminobutyric acid type A receptor subunit alpha6): biochemical pActivity 5.89
- GABRB1 (gamma-aminobutyric acid type A receptor subunit beta1): biochemical pActivity 5.89
- GABRB2 (gamma-aminobutyric acid type A receptor subunit beta2): biochemical pActivity 5.89
- GABRB3 (gamma-aminobutyric acid type A receptor subunit beta3): biochemical pActivity 5.73
- GABRD (gamma-aminobutyric acid type A receptor subunit delta): biochemical pActivity 5.89
- GABRE (gamma-aminobutyric acid type A receptor subunit epsilon): biochemical pActivity 5.89
- GABRG1 (gamma-aminobutyric acid type A receptor subunit gamma1): biochemical pActivity 5.89
- GABRG2 (gamma-aminobutyric acid type A receptor subunit gamma2): biochemical pActivity 5.73
- GABRG3 (gamma-aminobutyric acid type A receptor subunit gamma3): biochemical pActivity 5.89
- GABRP (gamma-aminobutyric acid type A receptor subunit pi): biochemical pActivity 5.89
- GABRQ (gamma-aminobutyric acid type A receptor subunit theta): biochemical pActivity 5.89
